ABprpaapppp
Caenorhabditis elegans, Alliance of Genome Resources curated wild-type expression

embryonic cell

Identifier: WBbt:0006508
Parent terms: is a embryonic cell

Genes expressed here (3):
- egl-18 (Putative transcription factor egl-18): (Nematoda Life Stage, in situ reporter) PMID:11532911
- ten-1 (EGF-like domain-containing protein;Teneurin-1;Tox-GHH domain-containing protein): (Nematoda Life Stage, in situ reporter) PMID:15936327
- elt-6 (Transcription factor elt-6): (Nematoda Life Stage, in situ reporter) PMID:11532911
